20215513-TableS4
Homo sapiens, Harmonizome dataset GeneSigDB Published Gene Signatures

Study: PMID:20215513
Link: http://genesigdb.org/genesigdb/signaturedetail.jsp?signatureId=20215513-TableS4
Set type: PubMedID
Association: gene-PubMedID associations by PubMedID of publication reporting gene signature
Measurement: association by data aggregation

Genes (180):
ABCB1, ABCF1, ABCG2, ABHD2, AGR2, AMOTL2, ANKRD22, ANXA4, ARHGAP12, ARHGAP29, ARHGEF1, ARPC1B, BACE2, BASP1, BEX1, BEX5, BIN3, BNIP3, BTN2A1, CBX1, CCN1, CD274, CDK5R1, CDKN2C, CEACAM5,
CEBPG, CFTR, CITED2, CLU, COL12A1, COL5A1, COPG2, COX19, CRIM1, CRYL1, CSK, CSNK1D, CUL4B, CXCL2, DAAM1, DENND5A, DERA, DKK1, DNMBP, DSTYK, DUSP4, DUSP5, DUSP6, EDNRB, ELF1,
EPS8L3, ERBB3, ERP44, ETFA, ETV4, ETV5, EZR, FBN2, FGFR1, FHL1, FOSL2, FOXA2, FUT3, FXYD5, FZD2, G0S2, GALNT11, GAMT, GCNT3, GDF15, GPNMB, GPR176, GPX2, GREM1, HDDC2,
HEG1, HLTF, HMCN1, HSPA13, IL1B, IL6, IL6R, INA, INPP1, IRAK2, ITPR3, KANK1, KCNAB2, KCNMA1, KIF1B, KLK11, LARP6, LEF1, LFNG, LGALS3, LGALS3BP, LGALS4, LONP2, LONRF1, LONRF3,
LOX, LTBP1, LYZ, LZTS1, MAP2K1, MAP2K3, MAP3K14, MAP3K2, MAP7D1, MAPK13, MAPK8, MBNL3, MIPEP, MIR1182, MTNAP1, MTR, MUC13, MYLK, NCK1, NHSL1, NLRP2, NRP1, PARP12, PEA15, PHF13,
PHLDA1, PHLDB2, PIK3C2B, PIM1, PKIG, PLAUR, PLPP2, PPP1R1B, PROS1, RAB21, RASSF3, RDX, RRAGD, S100A6, SERPINB1, SERPINE1, SETDB2, SLC10A3, SLC38A5, SLC7A1, SLC7A8, SLCO4A1, SLIT2, SNTB1, SOX9,
SP100, SPRY2, SPRY4, STAC, STAT6, STXBP1, TCF4, TFE3, TFF3, TMEM87A, TOX3, TRAM2, TRIB1, TRIB2, TRIM2, TRIM8, TRIO, TSC22D2, TUBA1A, TUBB6, TYR, VEGFA, VPS36, VRK3, ZMYM4,
ZNF106, ZNF606, ZNF639, ZNFX1, ZRANB1
